# primary alcohol metabolic process

Organism: Homo sapiens
Source: Harmonizome dataset GO Biological Process Annotations 2025
Set type: biological process
Association: gene-biological process associations from curated gene annotations
Measurement: association by literature curation

The chemical reactions and pathways involving primary alcohols. A primary alcohol is any alcohol in which a hydroxy group, -OH, is attached to a saturated carbon atom which has either three hydrogen atoms attached to it or only one other carbon atom and two hydrogen atoms attached to it. (Gene Ontology, GO_0034308)

Genes (49):
ADH1C PECR ADH1A CYP11B2 LOC107987479 RDH11 RDH8 ADH6 RBP4 GDPD1 AKR1B10 HSD11B2 ALDH3A2 GDPD3 THTPA SULT1C4 CBR4 RDH12 HSD17B6 NAAA RETSAT DHRS3 DHRS9 AKR1A1 NAPEPLD
LRAT AKR1C3 AKR1C4 CYP11B1 AKR1C2 CYP11A1 CYP27C1 GDE1 CYP1A1 ADH1B RDH16 AKR1B1 CYP3A4 AKR1C1 ACP3 SDR9C7 AKR7A2 TKTL1 CYP1A2 RDH10 IGF1 SDR16C5 CYP1B1 ADH7

Link: http://amigo.geneontology.org/amigo/term/GO:0034308
